Organism: Mus musculus
Source: miEAA, miRTarBase mature

microRNAs (2):
- mmu-miR-26a-5p
- mmu-miR-362-5p

microRNA set: Huwe1
